# beta-tubulin binding

Organism: Saccharomyces cerevisiae S288C
Source: Gene Ontology annotations
Aspect: molecular function
Evidence codes: IBA biological aspect of ancestor; IDA direct assay; IEA electronic annotation; IMP mutant phenotype; ISS sequence or structural similarity

Binding to the microtubule constituent protein beta-tubulin.

Genes annotated directly (3):
- STU1 (Stu1p): enables, IDA PMID:12058056; IMP PMID:12058056
- RBL2 (Rbl2p): enables, IMP PMID:11739729; IEA
- CIN1 (Cin1p): enables, IEA; IBA; ISS PMID:8706133

Identifier: GO:0048487
Synonyms: beta tubulin binding
Parent terms: is a tubulin binding
